ornithine carbamoyltransferase deficiency pathway
Rattus norvegicus, Rat Genome Database Pathway Ontology annotations

An inherited disorder resulting from alteration in the urea cycle metabolic pathway.

Identifier: PW:0001806
Synonyms: deficiency of citrulline phosphorylase pathway; ornithine carbamoyltransferase deficiency disease pathway
Parent terms: is a inborn error of amino acid metabolism pathway
Evidence codes: ISO sequence orthology

Genes annotated directly: ISO from SMPDB (13):
Glud1, Slc25a12, Otc, Slc25a15, Slc1a4, Gpt, Asl, Ass1, Gls2, Got2, Slc1a5, Cps1, Arg1
